microRNA set: negative regulation of hydrogen peroxide biosynthetic process (GO:0010730)
Species: Rattus norvegicus
Database: miEAA, GO Annotations indirect mature

microRNAs (3):
rno-miR-124-3p rno-miR-17-5p rno-miR-98-5p
